# ADP transport

Organism: Caenorhabditis elegans
Source: Gene Ontology annotations
Aspect: biological process
Evidence codes: IBA biological aspect of ancestor

The directed movement of ADP, adenosine diphosphate, into, out of or within a cell, or between cells, by means of some agent such as a transporter or pore.

Genes annotated directly (1):
- F17E5.2 (putative calcium-binding mitochondrial carrier F17E5.2): involved in, IBA

Further genes annotated to more specific terms (8):
- F25B4.7 (ADP/ATP translocase)
- dif-1 (Protein dif-1)
- C47E12.2 (ADP/ATP translocase)
- R07E3.4 (ADP/ATP translocase)
- ant-1.3 (ADP/ATP translocase)
- ant-1.2 (ADP/ATP translocase)
- ant-1.1 (ADP/ATP translocase)
- ant-1.4 (ADP/ATP translocase)

Identifier: GO:0015866
Parent terms: is a purine ribonucleotide transport; is a adenine nucleotide transport
Child terms with annotated genes: mitochondrial ADP transmembrane transport (8)
